Set: CELLULAR ANATOMICAL ENTITY
Species: Homo sapiens
Database: Enrichr library COMPARTMENTS Curated 2025
Set type: proteins located in a subcellular compartment
Resource: https://compartments.jensenlab.org/Search

Genes (1000):
DEFB105B, PGC, VN1R1, CTNNAL1, TRPM3, OR5D13, GADD45G, HMGXB4, WDR83OS, TSSC4, TRABD2B, CENATAC, MBLAC1, DNAJC16, OSER1, OR5H6, TRUB2, OR5C1, ELOVL4, SLC26A8, KLHDC1, ZFYVE19, NUS1, VN1R4, METTL6,
SLC16A11, PTGFR, TTL, APLNR, SPICE1, TLCD1, CFAP65, DPY19L3, PPP1R35, SIRT4, SUSD3, NALCN, OR5D16, FFAR4, DTWD1, ABLIM2, CECR2, FOCAD, PTPRT, GPR37L1, SDF2, CSAG1, FNIP1, OR8H2, GJA3,
CACNA2D4, YTHDF1, ENDOV, CHFR, ZNF750, CLCN1, NADK, ATXN7L3B, MTURN, KIFBP, IQCF1, EMC6, ENTR1, GNRHR, FSHR, ETFRF1, PRDM11, PEX11G, MAP10, GPATCH11, QRICH2, TMEM35A, CPLANE2, AKAP14, DZANK1,
MEPCE, FAM8A1, SLC39A9, THNSL2, GPR4, ZNRF3, CCDC117, RSRP1, GNB1L, CEP112, SLC35A5, NEK3, PHB2, ZC3H3, GAL3ST3, RNF43, ZFP69B, GPR35, OBI1, AHDC1, PROKR2, NOTCH2NLC, PER3, GPR78, OR11H12,
PHIP, AFF2, SLC52A3, GAS2L2, MYADML2, TPD52L1, GPR61, IGSF1, RHBDF1, POPDC2, STRA6, DCST1, FAM161B, OR5AS1, FGFR4, TRIM13, EIPR1, MOCS3, SMIM22, OR5AC2, RAB39B, ZFYVE21, ZCCHC3, OR5A2, EMC7,
UFSP1, PLGLB2, LRRC49, ZNF513, TMPRSS11F, CASD1, GPR31, PKHD1L1, LYG2, ZNF37A, GFI1, OR6V1, PGAP4, OR8I2, FFAR3, ARMH4, RLN1, LMTK2, POU2AF3, SYNJ2BP, GPR55, KLHL15, NALF1, STARD9, ARHGEF39,
GJA8, SCN2B, SCRN1, NRDC, TP53TG3F, TMEM167A, SPAG11B, GEMIN7, ANKRD53, AJAP1, TRIM14, CDC42SE2, OR4M1, OR8U1, RUFY4, DUS1L, APOF, SLC22A17, COX19, OR5M3, DEFB107A, OR11G2, SLC16A9, OR6C74, PRCD,
OR5M11, SLFN13, SERTAD3, KCNK3, TAFA5, PVRIG, MICOS10-NBL1, ERICH3, SLC25A25, ARMH3, DERL3, GADD45B, JMJD8, MAPK15, MTBP, SLC19A2, UNC79, GNGT2, SLC68A1, CIDEC, DCBLD2, ATP10A, TMEM150B, CNTROB, ZNF451,
BOLL, DOLK, SLC25A36, KCNT2, EPDR1, CCDC57, PRB4, EMC2, TNS2, TMEM131L, PHF13, ARHGAP25, OR5T2, PAGE4, AKR1D1, SERPINA5, SCNN1B, GPR15, CASTOR2, CLEC16A, FAM53B, ZNF91, XG, ADCK2, OR6C68,
SMYD5, CYBC1, ST6GALNAC1, OR8B4, MN1, PRADC1, ACER3, TANC2, OR9I1, MICALL1, ANO5, DEPDC1, OR51E2, PRSS50, GPR62, EVI5, OR5B12, FBXO28, TMEM132D, SLFN12L, BCL10, CDC123, SLC25A51, SCAND3, SUSD5,
CIAO3, KRTCAP3, UBAC2, PDE3A, CCDC116, TRIM52, NBDY, CRYGC, PRDM10, SLC2A7, ADRA1B, OR6C4, DHRSX, SMIM26, TAFA4, CABP7, DSTYK, RTL10, FMC1-LUC7L2, NT5C1A, FKBP3, PCTP, TBC1D7, FAM170A, OR5M8,
LCN6, SMIM45, FAM181A, TECRL, KRTDAP, LILRA2, NINJ1, CT55, PIGB, OR9G4, UNC93A, FCRL1, SGSM2, NOMO2, ANKH, CCDC15, LILRA4, APCDD1, OR6X1, THSD7A, ANO9, ZBTB48, DEFB106A, VTCN1, FAM47E-STBD1,
SLC22A1, OR9Q1, ARMC1, TUB, CCSAP, MFSD8, TEX44, PUS7, OR6J1, GIMAP6, TRPV2, GSDMC, OR5L1, TMEM167B, PATE2, FKBP10, AARS2, NCKAP5L, CCDC18, FCRL6, OR8G5, AGRP, GPR137C, LIMCH1, OR5AK2,
OR5B17, TMEM260, SIGLEC10, GPR153, PLEKHB1, AXDND1, PGLYRP4, STATH, MIPOL1, PHF14, TNFRSF21, REG4, HAS2, RFNG, BPIFB3, PFDN4, FAM91A1, PHETA1, SLC25A12, DEPTOR, TMEM126A, PIGV, OR8K5, MFSD2B, ZNF501,
NPAT, UTF1, SLC37A3, CYP4F2, FXYD5, CORO2B, FBXO38, ANTKMT, PNMA1, MRC1, SCN4A, GSAP, CYP4Z1, RBM38, NOM1, MAB21L2, MYADM, H2BW1, HMGN2, OR9K2, TMEM222, GGT7, OR6C70, OR14K1, ACTRT1,
PEX6, CADM4, IGSF11, TBC1D31, CLRN1, GEMIN6, DSCC1, CYP4V2, CERK, PANO1, TUNAR, SELENOF, CEP44, MMUT, TRPM6, NAA80, HOXC12, SNED1, AADACL2, DNER, ROMO1, DPYD, SIMC1, LIPH, DEFB104B,
XKR8, OR5H1, SLC52A1, TMEM100, IL20, TANGO2, MRNIP, TCAF1, NME6, GSKIP, CLEC9A, SLC39A10, GABPB2, MAG, TBPL2, OR5M10, EVI2A, PCID2, GSTA4, TMEM94, LMBR1L, FIGNL2, FOXRED2, FHIP1B, DEFB108B,
MAP3K10, OR6C76, TPD52, OR8G1, MCRIP2, RNFT1, TAFA3, SPSB1, ZNF804A, RBM33, TLK2, LAPTM4B, CIMIP2B, TNMD, PAQR4, PLXDC1, CMKLR1, DZIP3, NRDE2, LCE1D, CCDC61, SLAMF8, PTPRE, DEFB105A, RHAG,
MAP3K4, LOC102724428, OR5T3, TTC12, RELCH, SCAMP5, WFIKKN2, PWWP2A, ARFIP1, ANO4, CYP4F22, OR9A2, OR2AP1, AGTR1, SPATA16, SMIM14, SLC43A3, SKOR2, NOTCH2NLB, OR5B2, ABHD1, MMADHC, VN1R2, CD164, RNF26,
EMP3, SHARPIN, OR5H14, CCDC38, DENND10, PET117, SLC31A2, SCN3A, METTL8, DMWD, FAM110C, DCDC1, PIGY, SLC22A15, SCGB2A1, PRXL2A, SLITRK6, ARHGAP10, SLC35G1, DEFB132, QTMAN, STIM2, OR6C2, ZNF341, YTHDF3,
REP15, QRSL1, KCNK18, ZNF263, TPD52L2, TBC1D25, AOC2, GRM6, ATPSCKMT, METTL16, EXPH5, SMIM29, TEX9, GAREM1, ZC4H2, MARCHF4, SRSF1, POFUT1, PLA2G4B, ANAPC13, ENPP7, GPR135, CDCP1, OCA2, CEP95,
SLC22A14, TMEM273, SLC25A52, UGT2B28, ZBTB40, WDR81, TMEM18, RNF125, FDCSP, ZNF83, OR2AT4, SMIM30, CACNA1F, CALN1, KCNMB4, RASA4, CD72, ZFP36, ZCCHC4, SELENOW, DEFB104A, ADIPOR2, RALY, OR8B2, CCNB1IP1,
OR5T1, DEFB107B, TAAR5, CDIP1, VCX, DAOA, TMEM102, DAZ1, LDLRAD2, CATIP, DEFB131A, SETD4, ANKRD9, IRGC, NPC1L1, SVBP, TMEM9B, SLC52A2, MPC1L, PLK5, CCDC85A, OR9A4, LARGE1, TBC1D8B, ANKRD13D,
COCH, HCRTR1, TMEM39A, OR6C1, MSANTD3-TMEFF1, EPHA1, GPAT3, OR9Q2, CLEC18A, SUGCT, CELF3, TP53INP2, SCO1, ACRV1, SELENON, KIZ, PAEP, TBC1D16, ANO7, OR5H15, OR8B8, DDN, BLTP3A, KCNK13, NPSR1,
TMEM138, LDAH, KLRF2, ZNHIT3, NAT14, MCTS1, POC1A, OR5H2, SPOUT1, TG, MT1F, SCART1, IGFL2, ANGPTL8, KIR2DS2, TP53I13, POF1B, ATE1, TMEM245, YRDC, ALKBH4, SCD5, SERAC1, TRIM7, VWCE,
OR5K2, KLHL31, NUDT6, TMEM170A, CD5, STYXL1, OR5J2, PHETA2, QKI, LYSET, SLC2A9, ERH, CIAO1, GAS2L1, TRPM8, KCNJ18, PHYHIP, PLCL2, SAMD5, ALPK1, PRSS57, AADAC, ITPRIPL2, ACER2, MDFIC,
DDX27, DNAJC12, OR5K4, IL17B, CCDC34, MINAR1, CMTR2, LGR4, TMTC4, PRB3, METTL9, TMEM196, C1QL1, CPA1, TMEM41B, SPAAR, TMTC3, TMEM238L, BSCL2, CCNL1, CDO1, MYEF2, DIRAS1, OR8K1, SMIM1,
TRIM2, ARL16, OR8J1, IMPG2, PTPRCAP, CAMK1D, FPGT-TNNI3K, KCNMB3, TRPV6, OR5W2, HRK, TTC28, DIRAS2, FGFR1, OR6C75, KCNRG, PMFBP1, EMC4, MVD, DRD3, OR5M1, GATC, LSM12, PTPRZ1, AFG2B,
PRMT8, UNK, FAM171A1, DIS3L2, TRIM63, RABGAP1L, NEK8, RNASE4, CASTOR1, HELQ, TGM6, TMEM14A, FAM161A, CDK10, MAGEA2B, SRARP, COA8, SLC39A8, PLA2G12B, ANKRD26, IGSF10, ZNF777, ABHD2, TBCCD1, SSH1,
SNX13, OR13A1, OR14A16, GPR137, PLXNB1, ZBTB7A, RNF130, ZBP1, DTWD2, FAM174B, PRSS16, GPR141, CNTNAP3, ADRB1, VASH1, SOSTDC1, DONSON, GIMAP7, OR1G1, WDR37, TNFRSF25, ELP6, IFFO1, CRPPA, DENR,
CARNMT1, ASPRV1, IFNAR1, TMEM175, MSTN, PLSCR4, MFHAS1, DCUN1D5, TRPV3, CCDC32, OR6T1, TRMT2A, H2BW2, TENT5B, SESN3, LCP2, OR5AU1, EARS2, OR6M1, RBM20, TTYH2, KCTD17, SPINDOC, SLC35F1, OR11H1,
GRM4, CDK11A, ZNF418, ABCB10, TMEM203, OR5M9, OPN5, GRAMD2B, EPHX3, CCDC102B, GPR26, BEST4, ZMYND12, KCNJ1, CCDC28B, FCMR, SCML2, AKAP7, OR5F1, H1-2, TCP11L1, SEPHS1, RBM47, MIURF, TXNDC2,
PRSS36, MT1E, LPAR6, APMAP, OTULINL, CD160, DNAAF6, OR5L2, PYROXD1, KCNK12, PPIP5K2, MAGEA2, CNFN, EDNRB, OR14C36, METTL18, RHEX, ZFYVE28, TEP1, LRRC9, SDF2L1, S100A5, RNF122, OR8H1, CMC2,
BLTP3B, XPR1, CASR, TSKS, DEFB106B, RPUSD3, MIDN, HMGCLL1, RHBDL2, ZNF385B, TMEM174, SPRR4, ENTREP1, TMPRSS6, PEX10, JAKMIP1, G6PC1, ADAM33, IGSF23, SPSB2, CABLES1, ZNF655, SPINK2, SPOCK2, HEG1,
BPIFA1, PRSS27, LZTR1, RTKN2, SNX11, METTL2B, CCNYL1, HEXD, HMCES, DRAM1, UGT3A1, SPATC1, PAIP2, RETREG3, BLOC1S5, ROPN1B, ZNF10, OR10J5, PGAP3, KIRREL1, FRMPD4, HINFP, RASSF1, RDH11, MATCAP1,
TRIM71, CNDP1, OR8J3, SLC22A9, OR8U3, AFG2A, TLCD2, TMEM119, CD6, ESYT3, OR5K3, ODAD2, MYBPHL, SLFN14, INMT, CCDC25, CLN8, MON1B, LAMB4, OR14I1, RADIL, MARCHF9, PROK2, TTC4, VSIR,
KANK2, IGFL1, OR6C3, OR8D4, SLC41A2, GPBAR1, PRSS22, GPR171, FFAR1, CALCRL, MMD2, UBE3B, LDAF1, TLE5, ODF2L, OR5I1, EMC3, FFAR2, OR8D2, ABCB7, DIPK2A, TTC7B, PIH1D1, APOLD1, TMEM87A,
LRIT2, TRMT2B, NUPR2, COPS9, OR5A1, PUS10, SPACA7, GPR146, NUDT16L1, NXPE1, CLCN2, RNLS, EMC10, GPR183, OR8A1, SMCHD1, SCUBE1, METTL15, SH3YL1, RTTN, RASAL1, GRAMD4, SLC35D4, AMHR2, FOXI3,
ADAMTSL5, LRRC70, PRICKLE3, SGSM3, TMEM198, EML3, ABHD11, SSUH2, CISD3, OR5D18, PHLDA3, XPO7, AGGF1, KLHL24, QTGAL, NDUFAF8, PLGLB1, UNC5CL, LRP12, IGFL3, LAPTM4A, MBD3L2, INKA1, PUM3, PATE4,
GLYATL2, DYNAP, FGFRL1, PXYLP1, GPR82, OR5B3, NAA60, OR8H3, SSX2IP, TAAR6, MSMP, TMEM150A, TMEM223, POC1B, MCRIP1, KCNQ5, FAM76B, DNAJB5, IFITM3, WDR12, ARL4D, GGT5, TAAR8, WDR91, CCDC9
